GO term: hypoglossal nucleus development
Species: Gallus gallus
Database: Gene Ontology annotations
Description: The process whose specific outcome is the progression of the hypoglossal nucleus over time, from its formation to the mature structure.
Identifier: GO:0021743
Parent terms: is a neural nucleus development; part of medulla oblongata development
Aspect: biological process
Evidence codes: IEA electronic annotation

Genes annotated directly (1):
- ATF2 (activating transcription factor 2): involved in, IEA
